oxidoreductase activity, acting on the aldehyde or oxo group of donors, NAD or NADP as acceptor
Dictyostelium discoideum, Gene Ontology annotations

Catalysis of an oxidation-reduction (redox) reaction in which an aldehyde or ketone (oxo) group acts as a hydrogen or electron donor and reduces NAD or NADP.

Identifier: GO:0016620
Parent terms: is a oxidoreductase activity, acting on the aldehyde or oxo group of donors
Child terms with annotated genes: N-acetyl-gamma-glutamyl-phosphate reductase (NADP+) activity (1); 3-chloroallyl aldehyde dehydrogenase activity (1); aldehyde dehydrogenase [NAD(P)+] activity (16); methylmalonate-semialdehyde dehydrogenase (acylating, NAD+) activity (1); glyceraldehyde-3-phosphate dehydrogenase (phosphorylating, [NAD(P)+] ) activity (1); alcohol-forming very long-chain fatty acyl-CoA reductase (NADP+) activity (1); glyceraldehyde-3-phosphate dehydrogenase (non-phosphorylating, [NAD(P)+] ) activity (1)
Aspect: molecular function
Evidence codes: IBA biological aspect of ancestor; IEA electronic annotation

Genes annotated directly (1):
- DDB_G0283943 (aldehyde dehydrogenase): enables, IBA

Genes annotated directly: enables, IEA (5):
- argC (N-acetyl-gamma-glutamyl-phosphate reductase)
- DDB_G0270028 (aldehyde dehydrogenase)
- DDB_G0276305 (aldehyde dehydrogenase)
- DDB_G0279613 (aldehyde dehydrogenase)
- gpdA (NAD+-dependent glyceraldehyde phosphate dehydrogenase)

Further genes annotated to more specific terms (14):
- comG (aldehyde dehydrogenase)
- DDB_G0267610 (hypothetical protein)
- DDB_G0276821 (aldehyde dehydrogenase)
- DDB_G0279683 (hypothetical protein)
- DDB_G0283293 (hypothetical protein)
- DDB_G0287085 (hypothetical protein)
- DDB_G0288521 (aldehyde dehydrogenase)
- DDB_G0289081 (hypothetical protein)
- DDB_G0290535 (aldehyde dehydrogenase)
- DDB_G0290537 (aldehyde dehydrogenase)
- DDB_G0291019 (hypothetical protein)
- DDB_G0294567 (hypothetical protein)
- hydA (aldehyde dehydrogenase)
- mmsdh (methylmalonate-semialdehyde dehydrogenase)
